Mn(III) 5,10,15,20-tetrakis(N-methylpyridinium-2-yl)porphyrin
Homo sapiens, Harmonizome dataset CTD Gene-Chemical Interactions

Link: http://ctdbase.org/detail.go?type=chem&acc=C502230
Set type: chemical
Association: gene-chemical associations by manual literature curation
Measurement: association by literature curation

Genes (17):
CD44, NFKB1, RELA, TLR2, STAR, HIF1A, NOS2, IL1B, CCL2, ELK1, CYP2E1, TNF, KLK3, TLR4, MAPK1, MMP13, MAPK3
